Organism: Danio rerio
Source: Gene Ontology annotations
Aspect: biological process
Evidence codes: IGI genetic interaction; IMP mutant phenotype

Genes annotated directly (16):
- arnt2 (aryl hydrocarbon receptor nuclear translocator 2): acts upstream of or within, IMP PMID:19374551
- atp1a3a (ATPase Na+/K+ transporting subunit alpha 3a): acts upstream of or within, IMP PMID:23400780
- cdh2 (cadherin 2, type 1, N-cadherin (neuronal)): acts upstream of or within, IMP PMID:9007241
- cenpf (centromere protein F): involved in, IMP PMID:25564561
- chl1a (cell adhesion molecule L1 like a): acts upstream of or within, IMP PMID:32902807
- dicer1 (dicer 1, ribonuclease III): acts upstream of or within, IGI with ZFIN:ZDB-GENE-050608-8 PMID:20448148; IGI with ZFIN:ZDB-GENE-090929-214 PMID:20448148; IGI with ZFIN:ZDB-GENE-090929-215 PMID:20448148; IGI with ZFIN:ZDB-GENE-090929-216 PMID:20448148; 18 more
- fn1a (fibronectin 1a): acts upstream of or within, IMP PMID:9007241
- gas2l3 (growth arrest specific 2 like 3): acts upstream of or within, IMP PMID:25131197
- kcnb1 (potassium voltage-gated channel subfamily B member 1): acts upstream of or within, IMP PMID:27729411
- kcng4b (potassium voltage-gated channel modifier subfamily G member 4b): acts upstream of or within, IMP PMID:27729411
- med12 (mediator complex subunit 12): acts upstream of or within, IMP PMID:9007241
- med14 (mediator complex subunit 14): acts upstream of or within, IMP PMID:9007238; IMP PMID:9007241
- pals1a (protein associated with LIN7 1, MAGUK p55 family member a): acts upstream of or within, IMP PMID:9007238
- prkci (protein kinase C, iota): acts upstream of or within, IMP PMID:9007238
- sfpq (splicing factor proline/glutamine-rich): acts upstream of or within, IMP PMID:9007238; IMP PMID:9007241
- thraa (thyroid hormone receptor alpha a): acts upstream of or within, IMP PMID:26802880

Further genes annotated to more specific terms (6):
- foxl2b (forkhead box L2b)
- hoxb1b (homeobox B1b)
- lmx1bb (LIM homeobox transcription factor 1, beta b)
- rfng (RFNG O-fucosylpeptide 3-beta-N-acetylglucosaminyltransferase)
- wnt1 (wingless-type MMTV integration site family, member 1)
- zic4 (zic family member 4)

GO term: ventricular system development
The process whose specific outcome is the progression of the brain ventricular system over time, from its formation to the mature structure. The brain ventricular system consists of four communicating cavities within the brain that are continuous with the central canal of the spinal cord. These cavities include two lateral ventricles, the third ventricle and the fourth ventricle. Cerebrospinal fluid fills the ventricles and is produced by the choroid plexus.
Identifier: GO:0021591
Parent terms: is a system development; is a animal gross anatomical part developmental process; part of brain development
Child terms with annotated genes: fourth ventricle development (6)
